Organism: Arabidopsis thaliana
Source: Plant Cistrome DAP-seq (O'Malley et al. 2016) (part 1 of 2)
Assay: DAP-seq on PCR-amplified, unmethylated leaf genomic DNA
Peaks: 9982
Target rule: peak summit from 1,000 bp upstream to 200 bp downstream of the gene start

Genes with a peak near their start (3491):
4CL8, A/N-InvB, AAC2, AAE13, AAE17, AAP3, AATP1, ABA4, ABCA3, ABCA7, ABCB11, ABCB13, ABCB27, ABCC11, ABCC3, ABCC4, ABCC5, ABCC8, ABCD1, ABCG1, ABCG21, ABCG6, ABCG9, ABI1, ABI2,
ABIL2, ABO3, ABO5, ACA10, ACA2, ACHT4, ACHT5, ACL5, ACO1, ACR8, ACS, ACS7, ACT9, ACX3, ADF10, ADF5, ADG1, ADK1, ADNT1, ADR1, ADR1-L2, ADS1, AFB4, AFP2, AGC2-1,
AGD2, AGD6, AGD9, AGF2, AGL13, AGL15, AGL18, AGL24, AGL39, AGL61, AGL67, AGL71, AGL85, AGO10, AGO3, AGP27, AGP31, AGP9, AGT3, AHP3, AIG2L, AILP1, AIP2, AIRP2, AKR4C8,
ALB1, ALDH2B4, ALDH3H1, ALIS1, ALL1, ALMT9, alpha-ADR, AMT2, ANL2, ANX1, ANX2, AP2, AP3, APC8, APK2B, APK3, APL4, APO4, APRL6, APS2, APS3, AR192, AR401, ARA4, ARD3,
AREB3, ARF1, ARF11, ARF17, ARF19, ARF4, ARF9, ARFB1A, ARI8, ARK2, ARK3, ARL2, ARLA1C, ARO1, ARO4, ARP2, ARP4, ARP9, ARR15, ARR7, AS1, ASD2, ASHH1, ASP1, ASY3,
AT-HSFA7B, AT-HSFB2B, AT1G01305, AT1G01500, AT1G01830, AT1G01840, AT1G02040, AT1G02070, AT1G02074, AT1G02150, AT1G02260, AT1G02320, AT1G02391, AT1G03040, AT1G03280, AT1G03320, AT1G03365, AT1G03620, AT1G03670, AT1G03730, AT1G04000, AT1G04330, AT1G04500, AT1G04660, AT1G04990,
AT1G05140, AT1G05310, AT1G05320, AT1G05370, AT1G05520, AT1G05540, AT1G05640, AT1G05675, AT1G05910, AT1G06020, AT1G06149, AT1G06360, AT1G06475, AT1G06500, AT1G06550, AT1G06560, AT1G06840, AT1G06890, AT1G06900, AT1G07030, AT1G07120, AT1G07175, AT1G07200, AT1G07210, AT1G07280,
AT1G07300, AT1G07480, AT1G07520, AT1G07710, AT1G07870, AT1G08050, AT1G08125, AT1G08165, AT1G08315, AT1G08670, AT1G08890, AT1G08940, AT1G09040, AT1G09250, AT1G09320, AT1G09400, AT1G09410, AT1G09460, AT1G09510, AT1G09575, AT1G09710, AT1G09812, AT1G09880, AT1G09980, AT1G10020,
AT1G10040, AT1G10050, AT1G10095, AT1G10120, AT1G10610, AT1G10750, AT1G11030, AT1G11120, AT1G11185, AT1G11210, AT1G11572, AT1G11660, AT1G11710, AT1G11960, AT1G11970, AT1G12000, AT1G12080, AT1G12310, AT1G12320, AT1G12440, AT1G12760, AT1G13000, AT1G13010, AT1G13040, AT1G13195,
AT1G13230, AT1G13360, AT1G13380, AT1G13480, AT1G13485, AT1G13570, AT1G13605, AT1G13607, AT1G13670, AT1G13920, AT1G13930, AT1G14010, AT1G14020, AT1G14040, AT1G14180, AT1G14340, AT1G14480, AT1G14518, AT1G14590, AT1G14688, AT1G14710, AT1G14755, AT1G14770, AT1G14910, AT1G15060,
AT1G15240, AT1G15280, AT1G15330, AT1G15450, AT1G15670, AT1G15757, AT1G15760, AT1G15970, AT1G16022, AT1G16080, AT1G16310, AT1G16430, AT1G16515, AT1G16520, AT1G16630, AT1G16635, AT1G16650, AT1G16670, AT1G16680, AT1G16760, AT1G16905, AT1G16930, AT1G17340, AT1G17510, AT1G17570,
AT1G18070, AT1G18290, AT1G18382, AT1G18740, AT1G18770, AT1G18773, AT1G18810, AT1G18871, AT1G19000, AT1G19010, AT1G19320, AT1G19330, AT1G19340, AT1G19430, AT1G19600, AT1G19930, AT1G19970, AT1G20360, AT1G20500, AT1G20530, AT1G20550, AT1G20670, AT1G20680, AT1G20690, AT1G20800,
AT1G20810, AT1G20823, AT1G20910, AT1G21090, AT1G21140, AT1G21327, AT1G21500, AT1G21510, AT1G21520, AT1G21528, AT1G21530, AT1G21740, AT1G21800, AT1G21810, AT1G21835, AT1G21960, AT1G22065, AT1G22110, AT1G22230, AT1G22440, AT1G22490, AT1G22610, AT1G22810, AT1G22830, AT1G22882,
AT1G22980, AT1G23074, AT1G23149, AT1G23150, AT1G23201, AT1G23270, AT1G23440, AT1G23700, AT1G24130, AT1G24210, AT1G24320, AT1G24330, AT1G24388, AT1G24420, AT1G24577, AT1G24735, AT1G25320, AT1G25500, AT1G25570, AT1G26180, AT1G26235, AT1G26558, AT1G26680, AT1G26790, AT1G26798,
AT1G26930, AT1G26970, AT1G27170, AT1G27200, AT1G27250, AT1G27330, AT1G27595, AT1G27690, AT1G27752, AT1G27900, AT1G27921, AT1G28060, AT1G28080, AT1G28090, AT1G28100, AT1G28160, AT1G28190, AT1G28260, AT1G28305, AT1G28400, AT1G28570, AT1G28630, AT1G28930, AT1G28940, AT1G28950,
AT1G29290, AT1G29370, AT1G29380, AT1G29520, AT1G29730, AT1G29950, AT1G29951, AT1G29952, AT1G30016, AT1G30250, AT1G30600, AT1G30660, AT1G30780, AT1G30795, AT1G31250, AT1G31310, AT1G31319, AT1G31370, AT1G31440, AT1G31485, AT1G31940, AT1G31950, AT1G32030, AT1G32090, AT1G32140,
AT1G32360, AT1G32470, AT1G32860, AT1G33475, AT1G33607, AT1G33830, AT1G33950, AT1G34160, AT1G34320, AT1G34419, AT1G34420, AT1G34640, AT1G35350, AT1G36070, AT1G36920, AT1G36925, AT1G36942, AT1G36970, AT1G43145, AT1G43910, AT1G44020, AT1G44120, AT1G44608, AT1G44770, AT1G45010,
AT1G45170, AT1G45180, AT1G47278, AT1G47340, AT1G47390, AT1G47395, AT1G47497, AT1G48090, AT1G48200, AT1G48220, AT1G48530, AT1G48540, AT1G48610, AT1G48670, AT1G48840, AT1G49032, AT1G49170, AT1G49200, AT1G49230, AT1G49310, AT1G49405, AT1G49470, AT1G49475, AT1G49560, AT1G49610,
AT1G49840, AT1G49990, AT1G50020, AT1G50100, AT1G50380, AT1G50470, AT1G50830, AT1G51130, AT1G51200, AT1G51340, AT1G51355, AT1G51480, AT1G51520, AT1G51610, AT1G51805, AT1G51970, AT1G52060, AT1G52130, AT1G52320, AT1G52565, AT1G52695, AT1G52750, AT1G52820, AT1G53010, AT1G53030,
AT1G53035, AT1G53040, AT1G53050, AT1G53163, AT1G53282, AT1G53430, AT1G53625, AT1G54240, AT1G54280, AT1G54310, AT1G54460, AT1G55170, AT1G55200, AT1G55210, AT1G55265, AT1G55360, AT1G55440, AT1G55475, AT1G55525, AT1G55590, AT1G55615, AT1G55800, AT1G55840, AT1G55930, AT1G55950,
AT1G56418, AT1G56620, AT1G56660, AT1G57610, AT1G58060, AT1G58070, AT1G58242, AT1G58410, AT1G58590, AT1G58602, AT1G59453, AT1G60060, AT1G60670, AT1G61065, AT1G61090, AT1G61105, AT1G61165, AT1G61350, AT1G61400, AT1G61575, AT1G61600, AT1G61920, AT1G62030, AT1G62045, AT1G62085,
AT1G62220, AT1G62250, AT1G62305, AT1G62310, AT1G62320, AT1G62880, AT1G63295, AT1G63510, AT1G63520, AT1G63720, AT1G63730, AT1G63740, AT1G63960, AT1G64050, AT1G64140, AT1G64142, AT1G64235, AT1G64290, AT1G64300, AT1G64355, AT1G64580, AT1G64610, AT1G64700, AT1G64760, AT1G64920,
AT1G65690, AT1G65780, AT1G65810, AT1G65830, AT1G66173, AT1G66235, AT1G66360, AT1G66460, AT1G66500, AT1G66760, AT1G67190, AT1G67238, AT1G67310, AT1G67340, AT1G67350, AT1G67590, AT1G67623, AT1G67720, AT1G67850, AT1G68330, AT1G68430, AT1G68500, AT1G68568, AT1G68585, AT1G68810,
AT1G68920, AT1G68935, AT1G69170, AT1G69250, AT1G69290, AT1G69420, AT1G69572, AT1G69580, AT1G69660, AT1G69790, AT1G69825, AT1G69910, AT1G69990, AT1G70110, AT1G70120, AT1G70150, AT1G70200, AT1G70270, AT1G70390, AT1G70470, AT1G70630, AT1G70810, AT1G70944, AT1G70970, AT1G70985,
AT1G70990, AT1G71015, AT1G71420, AT1G71430, AT1G71690, AT1G71828, AT1G71866, AT1G71870, AT1G72010, AT1G72140, AT1G72210, AT1G72416, AT1G72540, AT1G72720, AT1G72840, AT1G72880, AT1G72960, AT1G73066, AT1G73180, AT1G73325, AT1G73380, AT1G73510, AT1G73900, AT1G73930, AT1G74010,
AT1G74120, AT1G74440, AT1G74790, AT1G75260, AT1G75295, AT1G75717, AT1G75760, AT1G75800, AT1G76190, AT1G76250, AT1G76270, AT1G76360, AT1G76380, AT1G76405, AT1G76460, AT1G76530, AT1G76660, AT1G76800, AT1G76810, AT1G76820, AT1G76910, AT1G77020, AT1G77040, AT1G77060, AT1G77160,
AT1G77290, AT1G77400, AT1G77405, AT1G77460, AT1G77480, AT1G77500, AT1G77560, AT1G77655, AT1G77680, AT1G77750, AT1G77885, AT1G77940, AT1G78030, AT1G78110, AT1G78480, AT1G78500, AT1G78810, AT1G78820, AT1G78860, AT1G78865, AT1G78880, AT1G78882, AT1G78890, AT1G79470, AT1G79520,
AT1G80140, AT1G80200, AT1G80220, AT1G80450, AT1G80510, AT1G80540, AT1G80620, AT1G80640, AT1G80870, AT2G01010, AT2G01023, AT2G01210, AT2G01275, AT2G01410, AT2G01422, AT2G01580, AT2G01710, AT2G01800, AT2G01913, AT2G02700, AT2G02880, AT2G02960, AT2G03000, AT2G03250, AT2G03470,
AT2G03500, AT2G03630, AT2G03740, AT2G03770, AT2G03780, AT2G03810, AT2G03932, AT2G04050, AT2G04070, AT2G04495, AT2G04675, AT2G04852, AT2G05270, AT2G05294, AT2G05500, AT2G05510, AT2G05580, AT2G05760, AT2G05910, AT2G06020, AT2G06562, AT2G07190, AT2G07687, AT2G08986, AT2G10537,
AT2G11462, AT2G12461, AT2G13295, AT2G13630, AT2G13900, AT2G14160, AT2G14270, AT2G14690, AT2G14692, AT2G14830, AT2G14870, AT2G14878, AT2G15170, AT2G15240, AT2G15320, AT2G15590, AT2G15730, AT2G16019, AT2G16020, AT2G16250, AT2G16880, AT2G16881, AT2G17442, AT2G17650, AT2G17723,
AT2G17860, AT2G17880, AT2G18162, AT2G18180, AT2G18360, AT2G18370, AT2G18570, AT2G18590, AT2G18670, AT2G18750, AT2G18780, AT2G18920, AT2G18930, AT2G19010, AT2G19350, AT2G19360, AT2G19420, AT2G19440, AT2G19540, AT2G19572, AT2G19582, AT2G19660, AT2G19700, AT2G19710, AT2G19850,
AT2G20100, AT2G20320, AT2G20450, AT2G20550, AT2G20590, AT2G20613, AT2G20721, AT2G20722, AT2G20723, AT2G21010, AT2G21080, AT2G21300, AT2G21640, AT2G21670, AT2G21680, AT2G21810, AT2G22050, AT2G22145, AT2G22180, AT2G22345, AT2G22460, AT2G22482, AT2G22520, AT2G22730, AT2G22900,
AT2G22941, AT2G23040, AT2G23321, AT2G23360, AT2G23440, AT2G23520, AT2G23700, AT2G23780, AT2G23790, AT2G23890, AT2G24030, AT2G24040, AT2G24140, AT2G24440, AT2G24470, AT2G24480, AT2G24513, AT2G24617, AT2G24700, AT2G24755, AT2G24880, AT2G24990, AT2G25070, AT2G25220, AT2G25460,
AT2G25480, AT2G25482, AT2G25565, AT2G25590, AT2G25780, AT2G25790, AT2G25920, AT2G26030, AT2G26050, AT2G26267, AT2G26270, AT2G26380, AT2G26390, AT2G26695, AT2G26730, AT2G27130, AT2G27140, AT2G27228, AT2G27310, AT2G27402, AT2G27500, AT2G27940, AT2G28085, AT2G28140, AT2G28270,
AT2G28315, AT2G28320, AT2G28400, AT2G28401, AT2G28410, AT2G28480, AT2G28870, AT2G29250, AT2G29810, AT2G29860, AT2G29910, AT2G30090, AT2G30220, AT2G30450, AT2G30540, AT2G30620, AT2G30650, AT2G30700, AT2G30940, AT2G30960, AT2G31018, AT2G31345, AT2G31390, AT2G31540, AT2G31820,
AT2G31920, AT2G31930, AT2G31940, AT2G32000, AT2G32090, AT2G32110, AT2G32190, AT2G32210, AT2G32240, AT2G32275, AT2G32280, AT2G32310, AT2G32315, AT2G32487, AT2G32760, AT2G32820, AT2G33435, AT2G33960, AT2G33970, AT2G34080, AT2G34140, AT2G34150, AT2G34186, AT2G34190, AT2G34200,
AT2G34240, AT2G34290, AT2G34400, AT2G34530, AT2G34540, AT2G34585, AT2G34670, AT2G34810, AT2G34950, AT2G35540, AT2G35730, AT2G35820, AT2G35880, AT2G35970, AT2G36340, AT2G36410, AT2G36500, AT2G36550, AT2G36570, AT2G36710, AT2G37100, AT2G37420, AT2G37435, AT2G37600, AT2G37610,
AT2G37780, AT2G37900, AT2G37910, AT2G37930, AT2G38150, AT2G38255, AT2G38430, AT2G38510, AT2G38920, AT2G38970, AT2G38995, AT2G39130, AT2G39710, AT2G39790, AT2G39850, AT2G39980, AT2G40120, AT2G40230, AT2G40233, AT2G40240, AT2G40390, AT2G40480, AT2G40500, AT2G40520, AT2G40560,
AT2G40570, AT2G40650, AT2G40720, AT2G40910, AT2G41020, AT2G41330, AT2G41550, AT2G41905, AT2G42030, AT2G42040, AT2G42080, AT2G42320, AT2G42360, AT2G43090, AT2G43120, AT2G43440, AT2G43730, AT2G43795, AT2G43945, AT2G44000, AT2G44120, AT2G44210, AT2G44360, AT2G44600, AT2G44760,
AT2G44800, AT2G45126, AT2G45340, AT2G45434, AT2G45460, AT2G45590, AT2G45670, AT2G45750, AT2G45780, AT2G45820, AT2G46200, AT2G46220, AT2G46250, AT2G46455, AT2G46460, AT2G46550, AT2G46630, AT2G46780, AT2G46890, AT2G46900, AT2G47250, AT2G47390, AT2G47790, AT2G47960, AT2G48030,
AT2G48080, AT3G01060, AT3G01175, AT3G01310, AT3G01325, AT3G01430, AT3G01435, AT3G01572, AT3G01690, AT3G01720, AT3G01730, AT3G01750, AT3G01810, AT3G01870, AT3G02070, AT3G02220, AT3G02400, AT3G02715, AT3G02770, AT3G02880, AT3G02910, AT3G03000, AT3G03240, AT3G03270, AT3G03350,
AT3G03550, AT3G03700, AT3G03770, AT3G03776, AT3G04050, AT3G04130, AT3G04300, AT3G04545, AT3G04550, AT3G04590, AT3G04600, AT3G04700, AT3G04855, AT3G04960, AT3G04990, AT3G05050, AT3G05230, AT3G05250, AT3G05320, AT3G05327, AT3G05600, AT3G05725, AT3G05770, AT3G05900, AT3G06019,
AT3G06142, AT3G06210, AT3G06390, AT3G06455, AT3G06590, AT3G06770, AT3G07290, AT3G07320, AT3G07500, AT3G07540, AT3G07568, AT3G07570, AT3G07930, AT3G08030, AT3G08600, AT3G08610, AT3G08620, AT3G08810, AT3G09010, AT3G09310, AT3G09340, AT3G09380, AT3G09440, AT3G09505, AT3G10015,
AT3G10330, AT3G10760, AT3G10880, AT3G10915, AT3G10930, AT3G10990, AT3G11000, AT3G11180, AT3G11210, AT3G11230, AT3G11385, AT3G11405, AT3G11600, AT3G11640, AT3G11773, AT3G11860, AT3G12030, AT3G12180, AT3G12470, AT3G12730, AT3G12760, AT3G12840, AT3G12910, AT3G12915, AT3G13000,
AT3G13020, AT3G13040, AT3G13480, AT3G13594, AT3G13630, AT3G13800, AT3G13820, AT3G13910, AT3G13930, AT3G13990, AT3G14170, AT3G14172, AT3G14185, AT3G14190, AT3G14260, AT3G14280, AT3G14330, AT3G14340, AT3G14410, AT3G14730, AT3G14780, AT3G14840, AT3G14860, AT3G14880, AT3G15300,
AT3G15357, AT3G15395, AT3G15420, AT3G15430, AT3G15680, AT3G15800, AT3G15870, AT3G15940, AT3G16020, AT3G16070, AT3G16160, AT3G16180, AT3G16220, AT3G16230, AT3G16280, AT3G16330, AT3G16660, AT3G16712, AT3G16800, AT3G16820, AT3G16880, AT3G16960, AT3G16970, AT3G17080, AT3G17155,
AT3G17270, AT3G17490, AT3G17500, AT3G17580, AT3G17800, AT3G17890, AT3G17940, AT3G17950, AT3G17998, AT3G18020, AT3G18420, AT3G18640, AT3G18773, AT3G18900, AT3G18930, AT3G18940, AT3G19030, AT3G19035, AT3G19070, AT3G19085, AT3G19100, AT3G19440, AT3G19680, AT3G19790, AT3G19800,
AT3G20155, AT3G20200, AT3G20260, AT3G20270, AT3G20490, AT3G20557, AT3G20730, AT3G20898, AT3G20920, AT3G20930, AT3G20966, AT3G21080, AT3G21140, AT3G21340, AT3G21360, AT3G21410, AT3G21610, AT3G22022, AT3G22070, AT3G22142, AT3G22275, AT3G22290, AT3G22520, AT3G22720, AT3G22723,
AT3G22968, AT3G22970, AT3G23160, AT3G23170, AT3G23190, AT3G23200, AT3G23420, AT3G23910, AT3G23955, AT3G23960, AT3G24110, AT3G24420, AT3G24517, AT3G24518, AT3G24535, AT3G24700, AT3G25030, AT3G25190, AT3G25200, AT3G25233, AT3G25240, AT3G25597, AT3G25610, AT3G25727, AT3G26040,
AT3G26450, AT3G26747, AT3G26750, AT3G26760, AT3G26782, AT3G26860, AT3G26935, AT3G27027, AT3G27040, AT3G27150, AT3G27230, AT3G27329, AT3G27330, AT3G27340, AT3G27390, AT3G27400, AT3G27416, AT3G27420, AT3G27700, AT3G27835, AT3G27884, AT3G28155, AT3G28216, AT3G28220, AT3G28243,
AT3G28250, AT3G28310, AT3G28330, AT3G28540, AT3G28550, AT3G28580, AT3G28620, AT3G28690, AT3G28820, AT3G28925, AT3G29034, AT3G29075, AT3G29255, AT3G29633, AT3G30345, AT3G32040, AT3G32130, AT3G32160, AT3G32940, AT3G33528, AT3G33530, AT3G41761, AT3G41979, AT3G42130, AT3G42780,
AT3G42830, AT3G42860, AT3G42870, AT3G42940, AT3G43430, AT3G43431, AT3G43490, AT3G43610, AT3G43833, AT3G43960, AT3G44171, AT3G44220, AT3G44280, AT3G44440, AT3G44760, AT3G44780, AT3G44830, AT3G44955, AT3G44960, AT3G44970, AT3G45160, AT3G45210, AT3G45230, AT3G45248, AT3G45285,
AT3G45390, AT3G45400, AT3G45460, AT3G45630, AT3G45730, AT3G45810, AT3G45851, AT3G45965, AT3G45990, AT3G46190, AT3G46240, AT3G46300, AT3G46420, AT3G46600, AT3G46690, AT3G46700, AT3G46720, AT3G46800, AT3G46910, AT3G47050, AT3G47150, AT3G47210, AT3G47342, AT3G47400, AT3G47800,
AT3G48060, AT3G48131, AT3G48180, AT3G48200, AT3G48390, AT3G48440, AT3G48550, AT3G48840, AT3G48970, AT3G48980, AT3G49060, AT3G49115, AT3G49142, AT3G49150, AT3G49800, AT3G49930, AT3G50040, AT3G50120, AT3G50200, AT3G50350, AT3G50380, AT3G50390, AT3G50505, AT3G50650, AT3G50780,
AT3G50800, AT3G50808, AT3G51075, AT3G51150, AT3G51290, AT3G51320, AT3G51325, AT3G51560, AT3G51570, AT3G51620, AT3G51632, AT3G51710, AT3G51720, AT3G51750, AT3G51870, AT3G52230, AT3G52260, AT3G52330, AT3G52480, AT3G52520, AT3G52860, AT3G52870, AT3G52900, AT3G53490, AT3G53690,
AT3G53820, AT3G54120, AT3G54150, AT3G54160, AT3G54210, AT3G54270, AT3G54290, AT3G54390, AT3G54410, AT3G54520, AT3G54550, AT3G54680, AT3G54740, AT3G54760, AT3G54780, AT3G55720, AT3G56230, AT3G56390, AT3G56430, AT3G56480, AT3G56580, AT3G56730, AT3G56760, AT3G56810, AT3G57120,
AT3G57157, AT3G57160, AT3G57400, AT3G57450, AT3G57460, AT3G57710, AT3G57720, AT3G57830, AT3G57950, AT3G57990, AT3G58210, AT3G58310, AT3G58420, AT3G58720, AT3G58795, AT3G58800, AT3G58880, AT3G58890, AT3G59020, AT3G59040, AT3G59080, AT3G59230, AT3G59340, AT3G59350, AT3G59440,
AT3G59540, AT3G59580, AT3G59610, AT3G59730, AT3G59740, AT3G59765, AT3G60310, AT3G60320, AT3G60450, AT3G60590, AT3G60650, AT3G60680, AT3G60690, AT3G61490, AT3G61670, AT3G61723, AT3G61790, AT3G61820, AT3G61825, AT3G61900, AT3G61950, AT3G62010, AT3G62070, AT3G62270, AT3G62422,
AT3G62460, AT3G62820, AT3G63240, AT3G63340, AT3G63450, AT3G66652, AT4G00305, AT4G00320, AT4G00880, AT4G00910, AT4G00940, AT4G00985, AT4G01130, AT4G01460, AT4G01593, AT4G01600, AT4G01671, AT4G01880, AT4G01883, AT4G01960, AT4G02200, AT4G02410, AT4G02480, AT4G02540, AT4G02660,
AT4G02820, AT4G02860, AT4G03020, AT4G03140, AT4G03635, AT4G04180, AT4G04200, AT4G04340, AT4G04601, AT4G04650, AT4G04670, AT4G04953, AT4G04972, AT4G05018, AT4G05220, AT4G05260, AT4G05497, AT4G06490, AT4G08035, AT4G08039, AT4G08570, AT4G08990, AT4G09160, AT4G09640, AT4G09660,
AT4G09880, AT4G09950, AT4G10260, AT4G10265, AT4G10390, AT4G10490, AT4G10613, AT4G10630, AT4G10730, AT4G10740, AT4G10750, AT4G10890, AT4G11120, AT4G11270, AT4G11410, AT4G11440, AT4G11950, AT4G12115, AT4G12140, AT4G12580, AT4G12690, AT4G12790, AT4G12820, AT4G12825, AT4G12830,
AT4G12870, AT4G12950, AT4G13261, AT4G13266, AT4G13360, AT4G13450, AT4G13540, AT4G13550, AT4G13590, AT4G13710, AT4G13990, AT4G14020, AT4G14090, AT4G14096, AT4G14190, AT4G14342, AT4G14380, AT4G14403, AT4G14930, AT4G15160, AT4G15242, AT4G15430, AT4G15640, AT4G15650, AT4G15660

Regulon: DAG2 binding targets
Family: C2C2dof
Product: Dof-type zinc finger DNA-binding family protein
GEO sample: GSM1925191
